# Neural Tube Defects

Organism: Homo sapiens
Source: Harmonizome dataset HuGE Navigator Gene-Phenotype Associations
Set type: phenotype
Association: gene-phenotype associations by automated GWAS curation
Measurement: genetic association by text-mining

any structural anomaly of or development of the hollow epithelial tube found on the dorsal side of the vertebrate embryo that develops into the central nervous system (i.e. brain and spinal cord) (Mammalian Phenotype Ontology, MP_0002151)

Genes (73):
ADA ADRB3 BHMT BMP4 CBS CCL2 CD320 CDKN2A CELSR1 CHKA COMT CUBN CYP1A2 DHFR DNMT3A DVL1 ENPP1 FBN1 FOLH1 FOLR1 FOLR2 FTO FZD3 FZD6 GART
GCH1 ITPK1 LEP LMNB1 MMUT MSX2 MTHFD1 MTHFD1L MTHFR MTR MTRR NAT2 NOG NOS1 NOS2 NOS3 PARD3 PCMT1 PCYT1A PDGFRA PEMT PPARG PPARGC1A PRICKLE1 PRKACB
PTCH1 RARA RARB RARG RFC1 SHMT1 SHMT2 SLC19A1 SLC2A2 SULT1A1 TBXT TCF7L2 TCN2 TERC TP53 TXN2 TYMS UCP2 VANGL1 VANGL2 ZIC1 ZIC2 ZIC3
